Organism: Xenopus laevis
Source: Alliance of Genome Resources disease annotations
Evidence codes: IEA electronic annotation

Associated genes (97):
- lamc1.S (laminin subunit gamma 1 S homeolog): implicated via orthology, IEA based on LAMC1 (Hsa)
- apoa4.S (apolipoprotein A4 S homeolog): implicated via orthology, IEA based on APOA4 (Hsa)
- fgf2.S (fibroblast growth factor 2 S homeolog): marker via orthology, IEA based on FGF2 (Hsa)
- gpx3.S (glutathione peroxidase 3 S homeolog): implicated via orthology, IEA based on GPX3 (Hsa)
- hnf4a.L (hepatocyte nuclear factor 4 alpha L homeolog): implicated via orthology, IEA based on HNF4A (Hsa)
- il1b.L (interleukin 1 beta L homeolog): marker via orthology, IEA based on IL1B (Hsa)
- apoc1.L (apolipoprotein C-I L homeolog): marker via orthology, IEA based on APOC1 (Hsa)
- abcg8.S (ATP binding cassette subfamily G member 8 S homeolog): implicated via orthology, IEA based on ABCG8 (Hsa)
- apoa1.S (apolipoprotein A-I S homeolog): implicated via orthology, IEA based on APOA1 (Hsa)
- ahsg.L (alpha-2-HS-glycoprotein L homeolog): marker via orthology, IEA based on AHSG (Hsa)
- mlxipl.S (MLX interacting protein like S homeolog): implicated via orthology, IEA based on MLXIPL (Hsa)
- apoa4.L (apolipoprotein A4 L homeolog): implicated via orthology, IEA based on APOA4 (Hsa)
- f3.S (coagulation factor III (thromboplastin, tissue factor) S homeolog): marker via orthology, IEA based on F3 (Hsa)
- tlr2.L (toll like receptor 2 L homeolog): marker via orthology, IEA based on TLR2 (Hsa)
- cpb2.S (carboxypeptidase B2 S homeolog): marker via orthology, IEA based on CPB2 (Hsa)
- lipc.L (lipase C, hepatic type L homeolog): marker via orthology, IEA based on LIPC (Hsa)
- acp1.L (acid phosphatase 1 L homeolog): implicated via orthology, IEA based on ACP1 (Hsa)
- lta.S (lymphotoxin alpha S homeolog): implicated via orthology, IEA based on LTA (Hsa)
- srebf2.S (sterol regulatory element binding transcription factor 2 S homeolog): implicated via orthology, IEA based on SREBF2 (Hsa)
- bche.L (butyrylcholinesterase L homeolog): marker via orthology, IEA based on BCHE (Hsa)
- mmp9.2.L (matrix metallopeptidase 9 gene 2 L homeolog): marker via orthology, IEA based on MMP9 (Hsa)
- trib1.S (tribbles pseudokinase 1 S homeolog): implicated via orthology, IEA based on TRIB1 (Hsa)
- trib1.L (tribbles pseudokinase 1 L homeolog): implicated via orthology, IEA based on TRIB1 (Hsa)
- mmp9.2.S (matrix metallopeptidase 9 gene 2 S homeolog): marker via orthology, IEA based on MMP9 (Hsa)
- cd36.L (CD36 molecule (CD36 blood group) L homeolog): implicated via orthology, IEA based on CD36 (Hsa)
- cftr.S (cystic fibrosis transmembrane conductance regulator S homeolog): implicated via orthology, IEA based on CFTR (Hsa)
- trpm1.L (transient receptor potential cation channel subfamily M member 1 L homeolog): implicated via orthology, IEA based on TRPM1 (Hsa)
- bchel.S: marker via orthology, IEA based on BCHE (Hsa)
- gnb3.L (guanine nucleotide binding protein (G protein), beta polypeptide 3 L homeolog): implicated via orthology, IEA based on GNB3 (Hsa)
- lamc1.L (laminin subunit gamma 1 L homeolog): implicated via orthology, IEA based on LAMC1 (Hsa)
- bche.S (butyrylcholinesterase S homeolog): marker via orthology, IEA based on BCHE (Hsa)
- pappa.S (pappalysin 1 S homeolog): marker via orthology, IEA based on PAPPA (Hsa)
- vegfa.L (vascular endothelial growth factor A L homeolog): marker via orthology, IEA based on VEGFA (Hsa)
- vegfa.S (vascular endothelial growth factor A S homeolog): marker via orthology, IEA based on VEGFA (Hsa)
- apob.L (apolipoprotein B L homeolog): implicated via orthology, IEA based on APOB (Hsa)
- hmbs.L (hydroxymethylbilane synthase L homeolog): marker via orthology, IEA based on HMBS (Hsa)
- cd36.S (CD36 molecule (CD36 blood group) S homeolog): implicated via orthology, IEA based on CD36 (Hsa)
- mmp9.S (matrix metallopeptidase 9 gene 1 S homeolog): marker via orthology, IEA based on MMP9 (Hsa)
- ldlrap1.S (low density lipoprotein receptor adaptor protein 1 S homeolog): implicated via orthology, IEA based on LDLRAP1 (Hsa)
- rbp4.S (retinol binding protein 4 S homeolog): marker via orthology, IEA based on RBP4 (Hsa)
- ntm.L (neurotrimin L homeolog): implicated via orthology, IEA based on NTM (Hsa)
- acp1.S (acid phosphatase 1 S homeolog): implicated via orthology, IEA based on ACP1 (Hsa)
- tlr2.S (toll like receptor 2 S homeolog): marker via orthology, IEA based on TLR2 (Hsa)
- apoa5.L (apolipoprotein A5 L homeolog): implicated via orthology, IEA based on APOA5 (Hsa)
- rbp4.L (retinol binding protein 4 L homeolog): marker via orthology, IEA based on RBP4 (Hsa)
- txnip.L (thioredoxin interacting protein L homeolog): implicated via orthology, IEA based on TXNIP (Hsa)
- cpb2.L (carboxypeptidase B2 L homeolog): marker via orthology, IEA based on CPB2 (Hsa)
- apoa5.S (apolipoprotein A5 S homeolog): implicated via orthology, IEA based on APOA5 (Hsa)
- mlxipl.L (MLX interacting protein like L homeolog): implicated via orthology, IEA based on MLXIPL (Hsa)
- apob.S (apolipoprotein B S homeolog): implicated via orthology, IEA based on APOB (Hsa)
- trpm1.S (transient receptor potential cation channel subfamily M member 1 S homeolog): implicated via orthology, IEA based on TRPM1 (Hsa)
- sod2.L (superoxide dismutase 2 L homeolog): implicated via orthology, IEA based on SOD2 (Hsa)
- itih4.S (inter-alpha-trypsin inhibitor heavy chain family member 4 S homeolog): implicated via orthology, IEA based on ITIH4 (Hsa)
- hnf1a.L (HNF1 homeobox A L homeolog): implicated via orthology, IEA based on HNF1A (Hsa)
- lpl.S (lipoprotein lipase S homeolog): implicated via orthology, IEA based on LPL (Hsa)
- cftr.L (cystic fibrosis transmembrane conductance regulator L homeolog): implicated via orthology, IEA based on CFTR (Hsa)
- pappa.L (pappalysin 1 L homeolog): marker via orthology, IEA based on PAPPA (Hsa)
- il1b.S (interleukin 1 beta S homeolog): marker via orthology, IEA based on IL1B (Hsa)
- f3.L (coagulation factor III (thromboplastin, tissue factor) L homeolog): marker via orthology, IEA based on F3 (Hsa)
- sod3.S (superoxide dismutase 3 S homeolog): implicated via orthology, IEA based on SOD3 (Hsa)
- hnf1a.S (HNF1 homeobox A S homeolog): implicated via orthology, IEA based on HNF1A (Hsa)
- ldlrap1.L (low density lipoprotein receptor adaptor protein 1 L homeolog): implicated via orthology, IEA based on LDLRAP1 (Hsa)
- apoe.L (apolipoprotein E L homeolog): implicated via orthology, IEA based on APOE (Hsa)
- sod3.L (superoxide dismutase 3 L homeolog): implicated via orthology, IEA based on SOD3 (Hsa)
- f7.S (coagulation factor 7 (serum prothrombin conversion accelerator) S homeolog): marker via orthology, IEA based on F7 (Hsa)
- bchel.L (butyrylcholinesterase like L homeolog): marker via orthology, IEA based on BCHE (Hsa)
- hnf4a.S (hepatocyte nuclear factor 4 alpha S homeolog): implicated via orthology, IEA based on HNF4A (Hsa)
- fabp2.L (fatty acid binding protein 2 L homeolog): implicated via orthology, IEA based on FABP2 (Hsa)
- apoe.S (apolipoprotein E S homeolog): implicated via orthology, IEA based on APOE (Hsa)
- gnb3.S (guanine nucleotide binding protein (G protein), beta polypeptide 3 S homeolog): implicated via orthology, IEA based on GNB3 (Hsa)
- srebf2.L (sterol regulatory element binding transcription factor 2 L homeolog): implicated via orthology, IEA based on SREBF2 (Hsa)
- hspd1.S (heat shock protein family D (Hsp60) member 1 S homeolog): implicated via orthology, IEA based on HSPD1 (Hsa)
- ntm.S (neurotrimin S homeolog): implicated via orthology, IEA based on NTM (Hsa)
- serpinf2.L (serpin peptidase inhibitor, clade F (alpha-2 antiplasmin, pigment epithelium derived factor), member 2 L homeolog): marker via orthology, IEA based on SERPINF2 (Hsa)
- serpinf2.S (serpin peptidase inhibitor, clade F (alpha-2 antiplasmin, pigment epithelium derived factor), member 2 S homeolog): marker via orthology, IEA based on SERPINF2 (Hsa)
- hmgcr.L (3-hydroxy-3-methylglutaryl-CoA reductase L homeolog): implicated via orthology, IEA based on HMGCR (Hsa)
- adipoq.L (adiponectin, C1Q and collagen domain containing L homeolog): implicated via orthology, IEA based on ADIPOQ (Hsa)
- lta.L (lymphotoxin alpha L homeolog): implicated via orthology, IEA based on LTA (Hsa)
- adipoq.S (adiponectin, C1Q and collagen domain containing S homeolog): implicated via orthology, IEA based on ADIPOQ (Hsa)
- lipc.S (lipase C, hepatic type S homeolog): marker via orthology, IEA based on LIPC (Hsa)
- apoa1.L (apolipoprotein A-I L homeolog): implicated via orthology, IEA based on APOA1 (Hsa)
- gpx3.L (glutathione peroxidase 3 L homeolog): implicated via orthology, IEA based on GPX3 (Hsa)
- gfpt1.S (glutamine--fructose-6-phosphate transaminase 1 S homeolog): implicated via orthology, IEA based on GFPT1 (Hsa)
- lpl.L (lipoprotein lipase L homeolog): implicated via orthology, IEA based on LPL (Hsa)
- sod2.S (superoxide dismutase 2 S homeolog): implicated via orthology, IEA based on SOD2 (Hsa)
- hspd1.L (heat shock protein family D (Hsp60) member 1 L homeolog): implicated via orthology, IEA based on HSPD1 (Hsa)
- cd40lg.L (CD40 ligand (TNF superfamily, member 5, hyper-IgM syndrome) L homeolog): marker via orthology, IEA based on CD40LG (Hsa)
- txnip.S (thioredoxin interacting protein S homeolog): implicated via orthology, IEA based on TXNIP (Hsa)
- fgf2.L (fibroblast growth factor 2 L homeolog): marker via orthology, IEA based on FGF2 (Hsa)
- ldlr.S (low density lipoprotein receptor S homeolog): marker via orthology, IEA based on LDLR (Hsa)
- gckr.L (glucokinase regulator L homeolog): implicated via orthology, IEA based on GCKR (Hsa)
- npy.L (neuropeptide Y L homeolog): implicated via orthology, IEA based on NPY (Hsa)
- fabp2.S (fatty acid binding protein 2 S homeolog): implicated via orthology, IEA based on FABP2 (Hsa)
- ldlr.L (low density lipoprotein receptor L homeolog): marker via orthology, IEA based on LDLR (Hsa)
- npy.S (neuropeptide Y S homeolog): implicated via orthology, IEA based on NPY (Hsa)
- cd40lg.S (CD40 ligand (TNF superfamily, member 5, hyper-IgM syndrome) S homeolog): marker via orthology, IEA based on CD40LG (Hsa)
- hmgcr.S (3-hydroxy-3-methylglutaryl-CoA reductase S homeolog): implicated via orthology, IEA based on HMGCR (Hsa)

Further genes annotated to more specific terms (27):
- ppp1r17.L (protein phosphatase 1 regulatory subunit 17 L homeolog)
- ghr.L (growth hormone receptor L homeolog)
- ghr.S (growth hormone receptor S homeolog)
- alpl.L (alkaline phosphatase, liver/bone/kidney L homeolog)
- serpine1.S (serpin peptidase inhibitor, clade E (nexin, plasminogen activator inhibitor type 1), member 1 S homeolog)
- lmf1.L (lipase maturation factor 1 L homeolog)
- mttp.2.S (microsomal triglyceride transfer protein, gene 2 S homeolog)
- pcsk9.S (proprotein convertase subtilisin/kexin type 9 S homeolog)
- phkg2.L (phosphorylase kinase, gamma 2 (testis) L homeolog)
- adrb2.L (adrenoceptor beta 2 L homeolog)
- vwf.L (von Willebrand factor L homeolog)
- adrb2.S (adrenoceptor beta 2 S homeolog)
- alpl.S (alkaline phosphatase, liver/bone/kidney S homeolog)
- add1.L (adducin 1 L homeolog)
- add1.S (adducin 1 S homeolog)
- serpine1.L (serpin peptidase inhibitor, clade E (nexin, plasminogen activator inhibitor type 1), member 1 L homeolog)
- abcg5.S (ATP binding cassette subfamily G member 5 S homeolog)
- mttp.S (microsomal triglyceride transfer protein, gene 1 S homeolog)
- pcsk9.L (proprotein convertase subtilisin/kexin type 9 L homeolog)
- mttp.L (microsomal triglyceride transfer protein, gene 1 L homeolog)
- phkb.L (phosphorylase kinase, beta L homeolog)
- ephx2.L (epoxide hydrolase 2, cytoplasmic L homeolog)
- pon2.S (paraoxonase 2 S homeolog)
- pon2.L (paraoxonase 2 L homeolog)
- cetp.L (cholesteryl ester transfer protein L homeolog)
- phka1.L (phosphorylase kinase, alpha 1 (muscle) L homeolog)
- phkb.S (phosphorylase kinase, beta S homeolog)

Disease: familial hyperlipidemia
A lipid metabolism disease that is characterized by elevated levels of lipids in the blood.
Identifier: DOID:1168
Synonyms: familial hyperlipoproteinemia; hyperlipemia; hyperlipemias; hyperlipidaemia; hyperlipidemia; lipemia
Parent terms: is a lipid metabolism disorder; is a Dyslipidemias
Child terms with annotated genes: glycogen storage disease IX (4); familial chylomicronemia syndrome (3); hyperlipoproteinemia type V (2); familial combined hyperlipidemia (19); Hypercholesterolemia (30); Hypertriglyceridemia (2); Hyperlipoproteinemias (35)
